Organism: Rattus norvegicus
Source: miEAA, Published expressed tissue mature

microRNAs (258):
rno-miR-199a-3p, rno-miR-191a-3p, rno-miR-532-5p, rno-miR-3584-5p, rno-miR-598-3p, rno-miR-34b-5p, rno-miR-133b-3p, rno-miR-20a-5p, rno-miR-101a-3p, rno-miR-219a-5p, rno-miR-337-3p, rno-miR-542-5p, rno-miR-362-3p, rno-miR-18a-5p, rno-miR-15b-3p, rno-miR-322-5p, rno-miR-199a-5p, rno-let-7b-3p, rno-miR-672-5p, rno-miR-2985, rno-miR-872-5p, rno-miR-132-3p, rno-miR-133a-3p, rno-miR-194-5p, rno-miR-202-5p,
rno-miR-26b-3p, rno-miR-361-5p, rno-miR-135b-5p, rno-miR-22-5p, rno-miR-201-5p, rno-miR-532-3p, rno-miR-3547, rno-miR-129-2-3p, rno-miR-196c-5p, rno-miR-204-5p, rno-miR-365-3p, rno-miR-126a-5p, rno-miR-196a-5p, rno-miR-185-5p, rno-miR-466b-2-3p, rno-miR-582-5p, rno-miR-125b-5p, rno-miR-195-5p, rno-miR-202-3p, rno-miR-16-5p, rno-miR-29a-5p, rno-miR-26b-5p, rno-miR-298-5p, rno-miR-30e-5p, rno-miR-3549,
rno-miR-25-3p, rno-let-7c-5p, rno-miR-34a-5p, rno-miR-26a-5p, rno-miR-24-3p, rno-miR-224-5p, rno-miR-499-5p, rno-miR-136-5p, rno-miR-29a-3p, rno-miR-154-5p, rno-miR-190a-5p, rno-miR-29c-5p, rno-miR-101b-3p, rno-miR-98-5p, rno-let-7a-1-3p, rno-miR-376b-5p, rno-miR-582-3p, rno-miR-190a-3p, rno-miR-24-2-5p, rno-miR-3588, rno-miR-139-5p, rno-miR-122-5p, rno-miR-186-5p, rno-miR-494-3p, rno-miR-184,
rno-miR-150-3p, rno-miR-146b-5p, rno-miR-30c-2-3p, rno-miR-505-3p, rno-miR-324-3p, rno-miR-146a-5p, rno-miR-188-5p, rno-miR-30c-1-3p, rno-miR-363-3p, rno-miR-203a-3p, rno-miR-92b-3p, rno-let-7d, rno-miR-423-5p, rno-miR-212-3p, rno-miR-221-3p, rno-miR-30c-5p, rno-miR-3593-3p, rno-miR-338-3p, rno-let-7d-3p, rno-miR-1249, rno-miR-181a-5p, rno-miR-301a-3p, rno-let-7e, rno-miR-664-3p, rno-miR-30d-5p,
rno-miR-148b-3p, rno-miR-218a-5p, rno-miR-22-3p, rno-miR-433-5p, rno-miR-196b-5p, rno-let-7f-5p, rno-miR-425-5p, rno-miR-144-3p, rno-miR-10a-5p, rno-miR-125a-5p, rno-miR-19a-3p, rno-miR-335, rno-miR-702-3p, rno-miR-539-5p, rno-miR-455-3p, rno-miR-369-5p, rno-miR-483-3p, rno-miR-31a-5p, rno-miR-497-5p, rno-miR-99a-3p, rno-let-7b, rno-miR-1188-3p, rno-miR-181d-5p, rno-miR-222-3p, rno-miR-324-5p,
rno-miR-211-3p, rno-miR-143-5p, rno-miR-23b-3p, rno-miR-7a-1-3p, rno-miR-93-5p, rno-miR-652-3p, rno-miR-130b-3p, rno-miR-299a-5p, rno-miR-667-3p, rno-miR-1-3p, rno-let-7c-1-3p, rno-miR-1-5p, rno-miR-3085, rno-miR-466b-5p, rno-miR-150-5p, rno-miR-99a-5p, rno-miR-223-3p, rno-miR-23a-3p, rno-miR-19b-3p, rno-miR-130a-3p, rno-miR-340-5p, rno-miR-352, rno-miR-107-3p, rno-miR-329-3p, rno-miR-409a-3p,
rno-miR-103-3p, rno-miR-3559-5p, rno-miR-328a-5p, rno-miR-290, rno-miR-450a-5p, rno-miR-15b-5p, rno-miR-34c-5p, rno-miR-142-5p, rno-miR-133a-5p, rno-miR-1224, rno-miR-451-5p, rno-miR-211-5p, rno-miR-511-3p, rno-miR-135a-5p, rno-miR-471-5p, rno-miR-10b-5p, rno-miR-542-3p, rno-miR-9a-5p, rno-let-7i, rno-miR-484, rno-miR-342-5p, rno-miR-342-3p, rno-miR-145-5p, rno-miR-129-1-3p, rno-miR-139-3p,
rno-miR-3585-5p, rno-miR-181b-5p, rno-miR-3544, rno-miR-384-5p, rno-miR-361-3p, rno-miR-30a-3p, rno-miR-378a-5p, rno-miR-326-3p, rno-miR-210-3p, rno-miR-674-3p, rno-miR-181a-1-3p, rno-miR-320-3p, rno-miR-140-3p, rno-miR-30e-3p, rno-miR-547-3p, rno-miR-374-5p, rno-miR-29c-3p, rno-miR-140-5p, rno-miR-33-5p, rno-miR-652-5p, rno-miR-9a-3p, rno-miR-505-5p, rno-miR-490-3p, rno-miR-29b-3p, rno-miR-434-3p,
rno-miR-331-5p, rno-miR-3562, rno-miR-455-5p, rno-miR-500-3p, rno-miR-28-5p, rno-miR-128-3p, rno-miR-125a-3p, rno-miR-92a-3p, rno-miR-142-3p, rno-miR-21-5p, rno-miR-340-3p, rno-miR-331-3p, rno-miR-296-5p, rno-miR-449a-5p, rno-miR-193a-3p, rno-miR-483-5p, rno-miR-345-5p, rno-miR-490-5p, rno-miR-99b-5p, rno-miR-421-3p, rno-miR-362-5p, rno-miR-30a-5p, rno-miR-126a-3p, rno-miR-106b-5p, rno-let-7a-5p,
rno-miR-350, rno-miR-30b-5p, rno-miR-300-5p, rno-miR-100-5p, rno-miR-17-5p, rno-miR-369-3p, rno-miR-200c-3p, rno-miR-3573-3p, rno-miR-7a-5p, rno-miR-503-5p, rno-miR-144-5p, rno-miR-347, rno-miR-143-3p, rno-miR-151-5p, rno-miR-378a-3p, rno-miR-27a-3p, rno-miR-181c-5p, rno-miR-27b-3p, rno-miR-208a-5p, rno-miR-214-3p, rno-miR-192-5p, rno-miR-30b-3p, rno-miR-20b-5p, rno-miR-96-5p, rno-miR-322-3p,
rno-miR-127-3p, rno-miR-30d-3p, rno-miR-328a-3p, rno-miR-1949, rno-miR-152-3p, rno-miR-466b-3p, rno-miR-7b, rno-miR-208a-3p

microRNA set: Heartinterventricular septum
